# PMC1894978__F5

Organism: Homo sapiens
Source: Harmonizome dataset PFOCR Pathway Figure Associations 2023
Set type: pathway

The secretory pathway under different ER stress conditions (t-PA secretion, tunicamycin and DTT) together with examples of genes that are transcriptionally induced or repressed (Pathway Figure Optical Character Recognition, )

Genes (13):
- SELL (selectin L)
- SRP72 (signal recognition particle 72)
- CHIA (chitinase acidic)
- USO1 (USO1 vesicle transport factor)
- ERG28 (ergosterol biosynthesis 28 homolog)
- DPM2 (dolichyl-phosphate mannosyltransferase subunit 2, regulatory)
- MNS1 (meiosis specific nuclear structural 1)
- ALG2 (ALG2 alpha-1,3/1,6-mannosyltransferase)
- SEC63 (SEC63 protein translocation regulator)
- ALG3 (ALG3 alpha-1,3- mannosyltransferase)
- GAS1 (growth arrest specific 1)
- WBP1 (WW domain binding protein 1)
- RFT1 (RFT1 glycolipid translocator homolog)

Study: PMC1894978
Link: https://pfocr.wikipathways.org/figures/PMC1894978__F5.html
